# RI1

Organism: Homo sapiens
Source: Harmonizome dataset CCLE Cell Line Gene Mutation Profiles
Set type: cell line
Association: gene-cell line associations by mutation of gene in cell line
Measurement: gene mutation by hybrid capture sequencing

Genes (74):
- EIF4E (eukaryotic translation initiation factor 4E)
- ADGRG4 (adhesion G protein-coupled receptor G4)
- FN1 (fibronectin 1)
- NCAM1 (neural cell adhesion molecule 1)
- GUCY2C (guanylate cyclase 2C)
- CIC (capicua transcriptional repressor)
- CDC42BPG (CDC42 binding protein kinase gamma)
- ARID1A (AT-rich interaction domain 1A)
- CDK18 (cyclin dependent kinase 18)
- IKBKE (inhibitor of nuclear factor kappa B kinase subunit epsilon)
- UBE3B (ubiquitin protein ligase E3B)
- TSHR (thyroid stimulating hormone receptor)
- CDK5 (cyclin dependent kinase 5)
- MYH1 (myosin heavy chain 1)
- DLL1 (delta like canonical Notch ligand 1)
- PDE4DIP (phosphodiesterase 4D interacting protein)
- ROBO2 (roundabout guidance receptor 2)
- PAK5 (p21 (RAC1) activated kinase 5)
- PLK1 (polo like kinase 1)
- HNRNPA2B1 (heterogeneous nuclear ribonucleoprotein A2/B1)
- NPM1 (nucleophosmin 1)
- MN1 (MN1 proto-oncogene, transcriptional regulator)
- ILK (integrin linked kinase)
- MAML3 (mastermind like transcriptional coactivator 3)
- PRKDC (protein kinase, DNA-activated, catalytic subunit)
- KLK7 (kallikrein related peptidase 7)
- MAP3K14 (mitogen-activated protein kinase kinase kinase 14)
- SRPK3 (SRSF protein kinase 3)
- MECOM (MDS1 and EVI1 complex locus)
- SOX10 (SRY-box transcription factor 10)
- RPS6KA5 (ribosomal protein S6 kinase A5)
- MAPKBP1 (mitogen-activated protein kinase binding protein 1)
- PIK3C2G (phosphatidylinositol-4-phosphate 3-kinase catalytic subunit type 2 gamma)
- NR1H2 (nuclear receptor subfamily 1 group H member 2)
- PIK3C2A (phosphatidylinositol-4-phosphate 3-kinase catalytic subunit type 2 alpha)
- COQ8A (coenzyme Q8A)
- EPHA10 (EPH receptor A10)
- FOXO4 (forkhead box O4)
- ROR1 (ROR family WNT receptor 1)
- RPS6KL1 (ribosomal protein S6 kinase like 1)
- TRIM33 (tripartite motif containing 33)
- MAP3K1 (mitogen-activated protein kinase kinase kinase 1)
- TP63 (tumor protein p63)
- ZMYM2 (zinc finger MYM-type containing 2)
- CLTCL1 (clathrin heavy chain like 1)
- HNF1A (HNF1 homeobox A)
- AAK1 (AP2 associated kinase 1)
- RECQL4 (RecQ like helicase 4)
- NOTCH2 (notch receptor 2)
- SLC22A15 (solute carrier family 22 member 15)
- VEGFC (vascular endothelial growth factor C)
- EPHA6 (EPH receptor A6)
- ETV1 (ETS variant transcription factor 1)
- MAP3K19 (mitogen-activated protein kinase kinase kinase 19)
- SMG1 (SMG1 nonsense mediated mRNA decay associated PI3K related kinase)
- KAT6B (lysine acetyltransferase 6B)
- CARS1 (cysteinyl-tRNA synthetase 1)
- MYT1 (myelin transcription factor 1)
- GLI2 (GLI family zinc finger 2)
- GRIA3 (glutamate ionotropic receptor AMPA type subunit 3)
- STK31 (serine/threonine kinase 31)
- FGFR3 (fibroblast growth factor receptor 3)
- CEP43 (centrosomal protein 43)
- AKAP12 (A-kinase anchoring protein 12)
- CREBBP (CREB binding lysine acetyltransferase)
- ADAM28 (ADAM metallopeptidase domain 28)
- ALPK2 (alpha kinase 2)
- PDGFRA (platelet derived growth factor receptor alpha)
- NEK3 (NIMA related kinase 3)
- AURKC (aurora kinase C)
- NCOA3 (nuclear receptor coactivator 3)
- MAML2 (mastermind like transcriptional coactivator 2)
- PAX3 (paired box 3)
- TP53 (tumor protein p53)
